Organism: Rattus norvegicus
Source: Rat Genome Database disease ontology annotations
Evidence codes: ISO sequence orthology

Genes annotated directly (1):
- Adsl (adenylosuccinate lyase): ISO from OMIM; ISO from ClinVar PMID:10090474; ISO from CTD PMID:10888601

Disease: adenylosuccinase lyase deficiency
An amino acid metabolic disorder that is characterized by microcephaly, aggressive behavior, cerebellar hypoplasia and seizures, has material basis in autosomal recessive inheritance of mutation in the ADSL gene resulting in adenylosuccinate lyase deficiency.
Identifier: DOID:0050762
Synonyms: adenylosuccinase deficiency; adenylosuccinate lyase deficiency; ADSLD; ADSL deficiency; succinylpurinemic autism
Parent terms: is a autistic disorder; is a purine-pyrimidine metabolic disorder; is a amino acid metabolic disorder
